H2BC21 (Homo sapiens): relations recorded in MSigDB transcription factor motif sets

H2BC21 has its expression controlled by CREB1; MAZ; PAX4; POU2F1; STAT5A; TBP.